Organism: Caenorhabditis elegans
Source: WormEnrichr library GO Molecular Function AutoRIF
Set type: genes linked to the term through PubMed papers that mention both

Genes (11):
phy-3, phy-4, spe-8, hlh-8, dpy-18, pdi-2, egl-9, phy-2, pdi-3, gskl-2, C14E2.4

Gene list: procollagen-proline 4-dioxygenase activity (GO:0004656)
